Curated Gene Ontology annotations of one organism
Evidence codes: IDA direct assay; ISS sequence or structural similarity

cell redox homeostasis (biological process, GO:0045454)
- CHU_0972 (Bacilliredoxin CHU_0972): involved in, ISS

peptide metabolic process (biological process, GO:0006518)
- tfdD (D-Ala-D/L-Ala epimerase): involved in, IDA PMID:22392983

magnesium ion binding (molecular function, GO:0000287)
- tfdD: enables, IDA PMID:22392983

racemase and epimerase activity (molecular function, GO:0016854)
- tfdD: enables, IDA PMID:22392983

Organism: Cytophaga hutchinsonii ATCC 33406
